Organism: Homo sapiens
Source: Harmonizome dataset GeneRIF Biological Term Annotations
Set type: biological term
Association: gene-biological term associations from literature-supported statements describing functions of genes
Measurement: association by literature curation

Genes (281):
EBF1 BIRC5 PROM1 H2AZ1 THBS1 VEGFA BCR MYH11 IFNG VIPR1 ID2 VCAM1 NANOG MYOD1 USP16 TGFB2 IL3 CSF3 HOXA10 IL15 NEUROG2 HOXD13 MMP14 CXCL12 DDR1
IL4 ITGAL CLIC1 SELE ZBTB32 AFP NTN1 TGFB1 IFNA2 CNTF RAP1A NEUROG3 ALDH1A1 MAPK14 HBB RPS19 RARA CDH1 SPINT2 GDF6 MMP9 GATA6 BMP2 CD34 KITLG
HCN4 WNT2 IL17D MIR1225 SELPLG KAT6A VIP FANCL ICAM1 GATA1 HMGA2 PAX6 IL6R FLT3LG FLT1 SMAD1 SNCA IL6 MYC MKNK2 CD81 GNGT1 THPO SPDEF GATA2
LTBR ITGB2 PTPN11 FGFR1 PAX7 FLT3 SOX7 PAX2 LMO2 MAP2K1 ITGAM MIR1915 JAK2 OLIG2 ITGA4 PRKCE KMT2A COPS5 MME IFNAR1 KRAS PTK2 HNF4A KLF1 MESP1
LMO1 GNAS PATZ1 MIR126 MECOM ABL1 CCND2 DVL1 MIR29A ZBTB16 TCF12 GNB1 CES2 NKX2-1 CEBPA TGFA PSEN1 ETS2 EPHB1 FGFR2 FOXO3 DLL4 ADAR CD24 CD36
CASP10 MKNK1 HTR6 MPL BDNF TERT SET MTOR ISL1 FOXO4 CHD9 CD1A SPN PGF ASPM IHH MIR223 GDF7 SH2B3 ITGA3 SPARC IL16 NOS2 REL INSM1
ABCC1 GATA3 NFKB1 LEF1 ENG ITGB1 S100B ABCB1 KSR1 BCL2 CXCR1 AKT1 IL7R NTRK3 CCR5 SPRY1 YWHAZ NFIA FGF2 PDGFRB BEST1 ABCG2 FAS MLLT11 NCAM1
FN1 SOX6 WNT8B TNFRSF13B MN1 CSF1R CD44 SOX9 AR PML ITGB4 ETV6 SOX17 CD63 MAPK1 BCL11B FGF7 INHBA MCAM PLAG1 ITGA6 PLCB2 BTG2 APC RUNX1T1
CXCR4 PAX5 VASH1 CD9 STAT1 WNT7B SPRY4 CARM1 MARK4 NODAL PLAGL2 RASGRP4 HDAC3 CXCR2 BCL2L1 TLR2 PRDX4 SPI1 SBDS EPOR MAP2K2 PDGFRA CREBBP JAG1 NOTCH1
PDX1 NPPB CCL7 PIGA CSF2 TNC AQP4 IL13 STAT3 CD47 POU5F1 RUNX1 PDGFA TP53 WNT3A MAPK3 TET2 NR2E1 PAX3 CSF1 APP CXXC5 ID1 EFNB3 GFI1B
WNT1 NTRK1 SPRY2 FKBP5 CTNNB1 FOXJ1 HOXA9 CBFB TAL1 TNF ZNF521 CCL3 EMX2 PBK DISC1 MIR155 IL20 KIT MIR451A IL9 EPO BMP4 GPHN HLA-G ACKR3
SHH KDR SPP1 NUP98 CDA SMAD5

Gene set: progenitors
